Organism: Mus musculus
Source: TFLink, small-scale evidence

Targets (13):
- Apom (apolipoprotein M): inferred by curator [TRRUST]; PMID 17977826, 29087512
- Foxp3 (forkhead box P3): inferred by curator [TRRUST]; PMID 29087512, 21468021
- Gch1 (GTP cyclohydrolase 1): inferred by curator [TRRUST]; PMID 29087512, 17394463
- Kcnb1 (potassium voltage gated channel, Shab-related subfamily, member 1): inferred by curator [TRRUST]; PMID 29087512, 16972792
- Mmp1a (matrix metallopeptidase 1a (interstitial collagenase)): inferred by curator [TRRUST]; PMID 29087512, 17283078
- Nrp1 (neuropilin 1): inferred by curator [TRRUST]; PMID 16638018, 29087512
- Pitx3 (paired-like homeodomain transcription factor 3): inferred by curator [TRRUST]; PMID 22363463, 29087512
- Ptpru (protein tyrosine phosphatase receptor type U): inferred by curator [TRRUST]; PMID 19515692, 29087512
- Sgpp1 (sphingosine-1-phosphate phosphatase 1): inferred by curator [TRRUST]; PMID 14988426, 29087512
- Slc18a2 (solute carrier family 18 (vesicular monoamine), member 2): inferred by curator [TRRUST]; PMID 19780901, 29087512
- Slc6a3 (solute carrier family 6 (neurotransmitter transporter, dopamine), member 3): inferred by curator [TRRUST]; PMID 19780901, 29087512
- Spp1 (secreted phosphoprotein 1): inferred by curator [TRRUST]; PMID 14988426, 29087512
- Tnc (tenascin C): inferred by curator [TRRUST]; PMID 29087512, 17038671

Transcription factor: Nr4a2 (nuclear receptor subfamily 4, group A, member 2)
